# Thp-1 cells, Brain

Organism: Homo sapiens
Source: singleCellBase
Tissue: Brain

Markers, PMID 32671205 (3):
- ITGAX (integrin subunit alpha X)
- CD209 (CD209 molecule)
- CD80 (CD80 molecule)

Papers: A micropeptide encoded by lncRNA MIR155HG suppresses autoimmune inflammation via modulating antigen presentation
